Organism: Homo sapiens
Source: MSigDB 2026.2.Hs, Human Phenotype Ontology

Members (13):
ALG10B, HCN4, KCNE1, KCNE2, KCNH2, KCNJ2, KCNJ5, KCNQ1, NAA10, RYR2, SCN5A, SNTA1, TANGO2

Set: HP_TORSADE_DE_POINTES
Torsade de pointes. A type of ventricular tachycardia characterized by polymorphioc QRS complexes that change in amplitue and cycle length, and thus have the appearance of oscillating around the baseline in the EKG. [https://orcid.org/0000-0002-0736-9199]
Exact source: HP:0001664
